microRNA set: linoleoyl-CoA desaturase activity (GO:0016213)
Species: Homo sapiens
Database: miEAA, GO Annotations indirect mature

microRNAs (70):
- hsa-let-7b-5p
- hsa-miR-1-3p
- hsa-miR-129-5p
- hsa-miR-1306-5p
- hsa-miR-1470
- hsa-miR-155-5p
- hsa-miR-18a-3p
- hsa-miR-1913
- hsa-miR-192-5p
- hsa-miR-212-5p
- hsa-miR-215-5p
- hsa-miR-218-5p
- hsa-miR-219b-3p
- hsa-miR-25-5p
- hsa-miR-26b-5p
- hsa-miR-302f
- hsa-miR-3180-5p
- hsa-miR-3189-5p
- hsa-miR-324-3p
- hsa-miR-335-5p
- hsa-miR-3667-3p
- hsa-miR-3672
- hsa-miR-423-3p
- hsa-miR-4448
- hsa-miR-4524a-3p
- hsa-miR-4535
- hsa-miR-4667-3p
- hsa-miR-4691-5p
- hsa-miR-4695-3p
- hsa-miR-4695-5p
- hsa-miR-4707-5p
- hsa-miR-4722-5p
- hsa-miR-4758-3p
- hsa-miR-4768-3p
- hsa-miR-4772-3p
- hsa-miR-4776-5p
- hsa-miR-4778-3p
- hsa-miR-4797-5p
- hsa-miR-5007-5p
- hsa-miR-500a-3p
- hsa-miR-520a-5p
- hsa-miR-525-5p
- hsa-miR-544a
- hsa-miR-5587-3p
- hsa-miR-5691
- hsa-miR-5699-5p
- hsa-miR-6165
- hsa-miR-642a-5p
- hsa-miR-658
- hsa-miR-660-3p
- hsa-miR-665
- hsa-miR-671-3p
- hsa-miR-6734-3p
- hsa-miR-6736-3p
- hsa-miR-6752-3p
- hsa-miR-6763-3p
- hsa-miR-6787-3p
- hsa-miR-6792-3p
- hsa-miR-6793-3p
- hsa-miR-6801-3p
- hsa-miR-6805-3p
- hsa-miR-6810-3p
- hsa-miR-6840-3p
- hsa-miR-6864-3p
- hsa-miR-6875-3p
- hsa-miR-6890-3p
- hsa-miR-711
- hsa-miR-8055
- hsa-miR-8057
- hsa-miR-924
